Organism: Homo sapiens
Source: miEAA, TransmiR Transcription factors precursor

microRNAs (225):
hsa-let-7a-2 hsa-let-7c hsa-mir-100 hsa-mir-10392 hsa-mir-10395 hsa-mir-10396a hsa-mir-10526 hsa-mir-1178 hsa-mir-12119 hsa-mir-12136 hsa-mir-1234 hsa-mir-1236 hsa-mir-1245a hsa-mir-1245b hsa-mir-1248 hsa-mir-1251 hsa-mir-125b-1 hsa-mir-125b-2 hsa-mir-1278 hsa-mir-128-1 hsa-mir-1281 hsa-mir-1294 hsa-mir-1301 hsa-mir-1302-10 hsa-mir-1302-2
hsa-mir-1306 hsa-mir-130b hsa-mir-135b hsa-mir-141 hsa-mir-1469 hsa-mir-146a hsa-mir-148b hsa-mir-151a hsa-mir-1537 hsa-mir-15a hsa-mir-15b hsa-mir-16-1 hsa-mir-16-2 hsa-mir-1825 hsa-mir-186 hsa-mir-1910 hsa-mir-1972-2 hsa-mir-200a hsa-mir-200b hsa-mir-200c hsa-mir-21 hsa-mir-301a hsa-mir-301b hsa-mir-3074 hsa-mir-30a
hsa-mir-3115 hsa-mir-3128 hsa-mir-3142 hsa-mir-3143 hsa-mir-3146 hsa-mir-3150a hsa-mir-3150b hsa-mir-3153 hsa-mir-3156-2 hsa-mir-3159 hsa-mir-3165 hsa-mir-3175 hsa-mir-3183 hsa-mir-3192 hsa-mir-3194 hsa-mir-320b-1 hsa-mir-320b-2 hsa-mir-3610 hsa-mir-3613 hsa-mir-3618 hsa-mir-3619 hsa-mir-3648-2 hsa-mir-3651 hsa-mir-3652 hsa-mir-3655
hsa-mir-365a hsa-mir-3660 hsa-mir-3662 hsa-mir-3675 hsa-mir-3680-2 hsa-mir-3681 hsa-mir-3936 hsa-mir-3942 hsa-mir-3944 hsa-mir-4251 hsa-mir-4256 hsa-mir-4258 hsa-mir-4260 hsa-mir-4263 hsa-mir-4265 hsa-mir-429 hsa-mir-4322 hsa-mir-4422 hsa-mir-4425 hsa-mir-4435-1 hsa-mir-4435-2 hsa-mir-4437 hsa-mir-4438 hsa-mir-4448 hsa-mir-4452
hsa-mir-4457 hsa-mir-4477b hsa-mir-4485 hsa-mir-4493 hsa-mir-4505 hsa-mir-4506 hsa-mir-4507 hsa-mir-4511 hsa-mir-4512 hsa-mir-4514 hsa-mir-4518 hsa-mir-4523 hsa-mir-4534 hsa-mir-4537 hsa-mir-4538 hsa-mir-4539 hsa-mir-454 hsa-mir-4640 hsa-mir-4642 hsa-mir-4645 hsa-mir-4648 hsa-mir-4651 hsa-mir-4654 hsa-mir-4655 hsa-mir-4657
hsa-mir-4659a hsa-mir-4659b hsa-mir-4706 hsa-mir-4714 hsa-mir-4736 hsa-mir-4747 hsa-mir-4748 hsa-mir-4756 hsa-mir-484 hsa-mir-492 hsa-mir-5003 hsa-mir-5009 hsa-mir-5087 hsa-mir-5089 hsa-mir-5093 hsa-mir-5094 hsa-mir-5194 hsa-mir-5196 hsa-mir-548aw hsa-mir-548d-1 hsa-mir-548d-2 hsa-mir-548o-2 hsa-mir-548s hsa-mir-548u hsa-mir-548z
hsa-mir-551a hsa-mir-5582 hsa-mir-568 hsa-mir-5692b hsa-mir-5695 hsa-mir-5703 hsa-mir-584 hsa-mir-591 hsa-mir-606 hsa-mir-6077 hsa-mir-6079 hsa-mir-6083 hsa-mir-609 hsa-mir-6090 hsa-mir-612 hsa-mir-613 hsa-mir-619 hsa-mir-638 hsa-mir-6499 hsa-mir-6506 hsa-mir-6513 hsa-mir-6529 hsa-mir-661 hsa-mir-664b hsa-mir-6738
hsa-mir-6748 hsa-mir-6752 hsa-mir-6755 hsa-mir-6766 hsa-mir-6767 hsa-mir-6769a hsa-mir-6773 hsa-mir-6775 hsa-mir-6776 hsa-mir-6782 hsa-mir-6783 hsa-mir-6784 hsa-mir-6787 hsa-mir-6793 hsa-mir-6797 hsa-mir-6802 hsa-mir-6803 hsa-mir-6804 hsa-mir-6811 hsa-mir-6816 hsa-mir-6820 hsa-mir-6821 hsa-mir-6823 hsa-mir-6827 hsa-mir-6828
hsa-mir-6844 hsa-mir-6849 hsa-mir-6859-1 hsa-mir-6859-3 hsa-mir-6863 hsa-mir-6872 hsa-mir-6875 hsa-mir-6876 hsa-mir-6878 hsa-mir-6881 hsa-mir-6888 hsa-mir-6889 hsa-mir-7111 hsa-mir-7159 hsa-mir-759 hsa-mir-766 hsa-mir-7845 hsa-mir-7847 hsa-mir-8072 hsa-mir-933 hsa-mir-939 hsa-mir-942 hsa-mir-95 hsa-mir-9898 hsa-mir-99a

microRNA set: FOXM1
